Disease: amyotrophic lateral sclerosis type 24
Species: Drosophila melanogaster
Database: Alliance of Genome Resources disease annotations
Description: An amyotrophic lateral sclerosis that is characterized by adult-onset loss of motor neurons and that has material basis in heterozygous mutation in the NEK1 gene on chromosome 4q33.
Identifier: DOID:0081378
Synonyms: ALS24; amyotrophic lateral sclerosis 24
Parent terms: is a autosomal dominant disease; is a amyotrophic lateral sclerosis

Associated genes (1):
- niki (nimA-like kinase): implicated, CEA (P{GD7142}unspecified) PMID:37585529
